# dehydroascorbic acid transmembrane transporter activity (GO:0033300)

Organism: Mus musculus
Source: miEAA, GO Annotations indirect mature

microRNAs (20):
mmu-miR-3110-5p, mmu-miR-876-5p, mmu-miR-129-1-3p, mmu-miR-15a-5p, mmu-miR-292a-5p, mmu-miR-290a-5p, mmu-let-7b-5p, mmu-miR-674-5p, mmu-miR-3076-3p, mmu-miR-3064-5p, mmu-miR-5125, mmu-miR-3087-3p, mmu-miR-3473d, mmu-miR-129-5p, mmu-miR-1896, mmu-miR-340-5p, mmu-miR-3085-3p, mmu-miR-324-5p, mmu-miR-3470b, mmu-miR-129-2-3p
